Transcription factor: Cbx2 (chromobox 2)
Species: Mus musculus
Database: DoRothEA, low-confidence levels D and E
Confidence scale: A (highest, curated) to E (lowest, predicted from motifs or co-expression)

Confidence D, positive mode of regulation (357):
Abat, Abcg1, Abr, Acacb, Acot12, Acoxl, Acp7, Adarb2, Adcy9, Aif1l, Ak8, Akap12, Ank1, Ankrd6, Anks1b, Ano1, Arhgap8, Atf3, Atl1, Atp2c2, B4galnt3, Barhl1, Barhl2, Bbs2, Bmp6,
Btbd9, Cables1, Cabp1, Cacna1a, Cacng4, Camk1d, Camta1, Capza2, Card14, Cast, Ccdc73, Ccnd2, Ccne1, Ccnjl, Cd6, Cda, Cdh23, Cecr2, Celsr1, Cep41, Cfap43, Cfap46, Cfap74, Cgnl1, Chd7,
Cib4, Clcn1, Cldn14, Cldn23, Cldn5, Clybl, Cmtm7, Col4a2, Col5a1, Colec12, Cox20, Cpm, Cracd, Crispld2, Crybg1, Csmd1, Ctbs, Cuedc1, Cux1, D130043K22Rik, D630045J12Rik, Ddx4, Dennd2a, Dennd2c, Dennd3,
Dip2c, Dlgap2, Dlgap4, Dnaaf1, Dnah10, Dnah17, Dnah2, Dpp6, Dpysl5, Drgx, Dusp22, Ebf1, Ebf4, Ect2l, Efhd1, Ehmt1, Eif4e3, Eml1, Eml6, Enah, Esrp1, Etl4, Etv5, Extl3, Fam107b,
Fam178b, Fam43b, Farp1, Fbln7, Fbxo16, Fer1l5, Fgd4, Fgf9, Fhad1, Fhl1, Fibcd1, Flt4, Frmd4b, Frmd5, Frmpd1, Fry, Fxyd6, Fyn, Fzd3, Garnl3, Gata4, Gfpt2, Gjc1, Glipr2, Glt8d2,
Gmds, Gnal, Gnas, Gnaz, Gnl2, Golm1, Gpm6b, Gpr155, Gprasp3, Gramd2a, Greb1, Greb1l, Grhl3, Grk4, Hc, Hdac4, Hivep2, Hmcn2, Homer2, Htr3b, Iffo2, Igdcc3, Igf1r, Ikzf3, Il17rd,
Il34, Il6ra, Inpp5a, Iqsec1, Irag2, Irf4, Itsn1, Jazf1, Jph3, Kcnab2, Kcnn3, Kif26b, Kifc3, Klf14, Kndc1, Krtdap, Lamc3, Lbx1, Lemd1, Lhx4, Lhx5, Lims2, Lingo1, Litaf, Lmf1,
Loxl2, Lrp2, Lrrc36, Lrrfip1, Lrrk1, Man1c1, Map7, Marchf10, Matn2, Mcf2l, Mdga1, Megf11, Mgat5b, Mir511, Mlycd, Msi2, Mt4, Mybl1, Mybpc1, Myh11, Myo1e, Myo5a, Myom1, Mypn, Nav1,
Nav2, Nelfcd, Ngef, Nipal4, Nkain1, Nlrc5, Nme5, Nodal, Nol11, Npas2, Nphs1, Nrcam, Nrg2, Ntng2, Ntrk3, Nuggc, Nup210, Nxn, Pard3, Pax5, Pax7, Pbx1, Pbx3, Pcbp3, Pcsk6,
Pcyt1a, Pdcd5, Pde9a, Peli2, Pepd, Pitrm1, Piwil2, Pkd1l2, Pla2g4d, Plag1, Plekhg1, Plpp1, Pnldc1, Pnma2, Pnpla1, Popdc1, Pou4f3, Pou6f2, Pparg, Ppl, Ppp1r13b, Prdm16, Prdm2, Prkag2, Prkce,
Prkch, Prkcz, Prpf31, Prrx2, Ptgis, Ptpre, Pyy, Qpct, Rab39a, Ralgps1, Rapgef4, Raph1, Rasgrf1, Rbbp6, Rbfox3, Rbm44, Rbm47, Rbpj, Rbpms, Rcan3, Rflna, Rgs12, Rgs9, Rho, Ripk4,
Rnf212, Rnf220, Rp1, Rpgr, Rps6ka2, Rras2, Rspo1, Sall3, Scaper, Scml4, Scube2, Sdk2, Septin5, Setd7, Sfxn1, Sim2, Skap1, Slc16a10, Slc26a8, Slc41a2, Slc45a1, Slit1, Snx31, Sobp, Sorbs2,
Spats1, Spsb1, Srrm3, Syne2, Sytl3, Tacc1, Tacc2, Tanc1, Tat, Tbc1d1, Tbc1d16, Tbc1d8, Tbca, Tcerg1l, Tcf7l1, Tcf7l2, Tcp11, Tdrd1, Tdrd12, Tdrd9, Terb1, Tiam2, Timp2, Tle3, Tll2,
Tlx1, Tmc2, Tmco4, Tmeff2, Tnfrsf11a, Tnfrsf9, Tnrc6a, Tnrc6c, Tph1, Tpm1, Tpst1, Trim2, Trim71, Trim9, Tshz2, Ttll6, Ube2e1, Ulbp1, Umodl1, Uncx, Vash2, Vav2, Vgll4, Vipr2, Vsnl1,
Wdr93, Wnk2, Wnt4, Zc3h12d, Zfp536, Zic5, Zmiz1
